Organism: Mus musculus
Source: singleCellBase
Tissue: Islets

Markers, PMID 32200801 (1):
Sox9

Markers, PMID 32200801 (1):
Cpa1

Cell type: Exocrine cells, Islets
Subtypes: Duct cell; Acinar cell
Papers: Long-Term Expansion of Pancreatic Islet Organoids from Resident Procr + Progenitors
